DGIdb Drug Targets 2026
Organism: Homo sapiens
Source: Harmonizome
Sets of proteins targeted by drugs by data aggregation

## COMPOUND 7D [PMID: 19111466]
Genes: HDAC6

## NARATRIPTAN
A heteroarylpiperidine that has formula C17H25N3O2S. (Chemical Entities of Biological Interest Ontology, CHEBI_7478)
Genes: SLC22A1, HTR1F, HTR1B, HTR1D, HTR1E, HTR1A

## [125I]NPY (HUMAN, MOUSE, RAT)
Genes: NPY2R

## COMPOUND 20 [PMID: 22153340]
Genes: MMP12

## EXAMPLE 25 [WO2018228934]
Genes: VNN1

## ONO-4817
Genes: MMP8

## PAN-PI3K INHIBITOR CLR457
Genes: PIK3CG

## PUQUITINIB
Genes: PIK3CD, PIK3CB, PIK3CG, PIK3CA

## IPRONIAZID SULFATE
Genes: VDR

## GASTRIC INHIBITORY POLYPEPTIDE
Genes: GIPR

## DESULFATED GASTRIN-17
Genes: CCKBR

## MLN-591RL
Genes: FOLH1

## PEXIDARTINIB HYDROCHLORIDE
Genes: CSF1R, KIT, FLT3

## BMS-599626
Genes: ERBB4, ERBB2, EGFR

## SCH 37370
Genes: PTAFR

## L-LACTIC ACID
Genes: HCAR1

## JNJ-40411813
Genes: GRM2

## TUG-424
Genes: FFAR1

## AESCULIOSIDE IIE
Genes: TOP1

## RAPACURONIUM BROMIDE
Genes: CHRNG, CHRND, CHRNE, CHRNB1, CHRNA1

## BIM 23197
Genes: SSTR3, SSTR5, SSTR2

## DIAMIDE
Genes: RGS4, MPHOSPH8, CBX1, MAPT, VDR, EHMT2

## OLCEGEPANT
Genes: CALCRL

## [LEU13]MOTILIN (HUMAN)
Genes: MLNR

## FLUOXETINE / OLANZAPINE
Genes: CYP2D6

## BAY-091
Genes: PIP4K2A

## DEXLOXIGLUMIDE
Genes: CCKAR

## SC-80036
Genes: MAPK14

## EPRATUZUMAB 90Y
Genes: CD22

## ADX-47273
Genes: GRM5

